Organism: Rattus norvegicus
Source: Gene Ontology annotations
Aspect: biological process
Evidence codes: IBA biological aspect of ancestor; IEA electronic annotation; ISO sequence orthology

Genes annotated directly (6):
- Il4 (interleukin 4): involved in, IBA; ISO
- Il4r (interleukin 4 receptor): involved in, IBA; ISO
- Jak1 (Janus kinase 1): involved in, IEA; ISO
- Jak3 (Janus kinase 3): involved in, ISO
- Stat5a (signal transducer and activator of transcription 5A): involved in, ISO
- Stat6 (signal transducer and activator of transcription 6): involved in, IEA; ISO

GO term: interleukin-4-mediated signaling pathway
The series of molecular signals initiated by interleukin-4 binding to its receptor on the surface of a target cell, and ending with the regulation of a downstream cellular process, e.g. transcription.
Identifier: GO:0035771
Synonyms: IL-4-mediated signaling pathway; interleukin-4-mediated signalling pathway
Parent terms: is a cytokine-mediated signaling pathway; part of cellular response to interleukin-4
